histone decrotonylase activity
Xenopus laevis, Gene Ontology annotations

Catalysis of the reaction: H2O + N6-(2E)-butenoyl-L-lysyl-[histone] = (2E)-2-butenoate + L-lysyl-[histone].

Identifier: GO:0160009
Parent terms: is a histone modifying activity; is a protein decrotonylase activity
Aspect: molecular function
Evidence codes: ISS sequence or structural similarity

Genes annotated directly: enables, ISS (4):
- hdac8.L (histone deacetylase 8 L homeolog)
- hdac1.L (histone deacetylase 1 L homeolog)
- hdac1.S (histone deacetylase 1 S homeolog)
- hdac3.S (histone deacetylase 3 S homeolog)
